Organism: Homo sapiens
Source: Harmonizome dataset HPO Gene-Disease Associations
Set type: phenotype
Association: gene-phenotype associations by mapping disease genes to disease phenotypes
Measurement: association by data aggregation

Genes (9):
- TGFBR1 (transforming growth factor beta receptor 1)
- PLOD3 (procollagen-lysine,2-oxoglutarate 5-dioxygenase 3)
- PKD1 (polycystin 1, transient receptor potential channel interacting)
- GAA (alpha glucosidase)
- PCNT (pericentrin)
- COL4A1 (collagen type IV alpha 1 chain)
- ACTA2 (actin alpha 2, smooth muscle)
- COL3A1 (collagen type III alpha 1 chain)
- TGFBR2 (transforming growth factor beta receptor 2)

Set: cerebral aneurysm
Link: http://compbio.charite.de/hpoweb/showterm?id=HP:0004944
